Organism: Rattus norvegicus
Source: miEAA, GO Annotations indirect mature

microRNAs (11):
rno-miR-1-3p, rno-miR-132-3p, rno-miR-144-3p, rno-miR-145-5p, rno-miR-21-3p, rno-miR-21-5p, rno-miR-212-3p, rno-miR-216a-5p, rno-miR-26a-5p, rno-miR-26b-5p, rno-miR-351-5p

microRNA set: T cell proliferation (GO:0042098)
